Signature: Breast_Nagaraja10_27genes
Species: Homo sapiens
Database: GeneSigDB
Description: Table 3. All mir-22 predicted target genes that were overexpressed in clear cell ovarian cancer
Tissue: Ovarian
Study organism: Human
Platform: Illumina HumanWG 6 V3
Source paper: PMID 20081105, Table31

Genes (25):
- ACVR1B (activin A receptor type 1B)
- AGBL5 (AGBL carboxypeptidase 5)
- ARID3B (AT-rich interaction domain 3B)
- ARRB1 (arrestin beta 1)
- BIN1 (bridging integrator 1)
- CCDC47 (coiled-coil domain containing 47)
- CHD7 (chromodomain helicase DNA binding protein 7)
- CLIP2 (CAP-Gly domain containing linker protein 2)
- CYTH3 (cytohesin 3)
- EDC3 (enhancer of mRNA decapping 3)
- ERBB3 (erb-b2 receptor tyrosine kinase 3)
- FRAT2 (FRAT regulator of Wnt signaling pathway 2)
- IGF2BP3 (insulin like growth factor 2 mRNA binding protein 3)
- KAT6A (lysine acetyltransferase 6A)
- MPHOSPH9 (M-phase phosphoprotein 9)
- MTHFD2 (methylenetetrahydrofolate dehydrogenase (NADP+ dependent) 2, methenyltetrahydrofolate cyclohydrolase)
- MVB12B (multivesicular body subunit 12B)
- PDSS1 (decaprenyl diphosphate synthase subunit 1)
- PLAGL2 (PLAG1 like zinc finger 2)
- POGK (pogo transposable element derived with KRAB domain)
- PPP1R9A (protein phosphatase 1 regulatory subunit 9A)
- RGS14 (regulator of G protein signaling 14)
- SOWAHC (sosondowah ankyrin repeat domain family member C)
- ZCCHC14 (zinc finger CCHC-type containing 14)
- ZNF618 (zinc finger protein 618)
